Organism: Mus musculus
Source: CellMarker 2.0
Tissue: Corpus callosum
Condition: normal

Marker genes (2):
- Musashi-1: experiment (PMID 31182869)
- Sox2 (SRY (sex determining region Y)-box 2): experiment (PMID 31182869)

Cell type: Neural stem cell, Corpus callosum
Cell Ontology: CL:0000047
Papers: Central nervous system regeneration is driven by microglia necroptosis and repopulation. Nature neuroscience 2019 (PMID 31182869)
